Stress-activated protein kinase JNK2 (JNK2)
Therapeutic Target Database, preclinical target

Gene: MAPK9
Synonyms: Stress-activated protein kinase 1a; SAPK1a; PRKM9; Mitogen-activated protein kinase 9; Mitogen-activated protein kinase 8-interacting protein 2; MAPK 9; MAP kinase 9; Jun-N-terminal kinase 2; JNK-interacting protein 2; JNK-55; JNK MAP kinase scaffold protein 2; JIP-2; Islet-brain-2; IB-2; C-jun-amino-terminal kinase interacting protein 2; C-Jun N-terminal kinase 2
Class: Kinase
EC number: EC 2.7.11.24
Function: Extracellular stimuli such as proinflammatory cytokines or physical stress stimulate the stress-activated protein kinase/c-Jun N-terminal kinase (SAP/JNK) signaling pathway. In this cascade, two dual specificity kinases MAP2K4/MKK4 and MAP2K7/MKK7 phosphorylate and activate MAPK9/JNK2. In turn, MAPK9/JNK2 phosphorylates a number of transcription factors, primarily components of AP-1 such as JUN and ATF2 and thus regulates AP-1 transcriptional activity. In response to oxidative or ribotoxic stresses, inhibits rRNA synthesis by phosphorylating and inactivating the RNA polymerase 1-specific transcription initiation factor RRN3. Promotes stressed cell apoptosis by phosphorylating key regulatory factors including TP53 and YAP1. In T-cells, MAPK8 and MAPK9 are required for polarized differentiation of T-helper cells into Th1 cells. Upon T-cell receptor (TCR) stimulation, is activated by CARMA1, BCL10, MAP2K7 and MAP3K7/TAK1 to regulate JUN protein levels. Plays an important role in the osmotic stress-induced epithelial tight-junctions disruption. When activated, promotes beta-catenin/CTNNB1 degradation and inhibits the canonical Wnt signaling pathway. Participates also in neurite growth in spiral ganglion neurons. Phosphorylates the CLOCK-ARNTL/BMAL1 heterodimer and plays a role in the regulation of the circadian clock. Phosphorylates POU5F1, which results in the inhibition of POU5F1's transcriptional activity and enhances its proteosomal degradation. Serine/threonine-protein kinase involved in various processes such as cell proliferation, differentiation, migration, transformation and programmed cell death.

Drugs by highest clinical status
Patented: PMID25991433-Compound-C1 (inhibitor); PMID25991433-Compound-A10 (inhibitor); PMID25991433-Compound-A6 (inhibitor); PMID25991433-Compound-D2 (inhibitor); PMID25991433-Compound-A11 (inhibitor); PMID25991433-Compound-A8 (inhibitor); PMID25991433-Compound-D1 (inhibitor); PMID25991433-Compound-A2 (inhibitor); PMID25991433-Compound-A7 (inhibitor); PMID25991433-Compound-A9 (inhibitor); PMID25991433-Compound-A5 (inhibitor); PMID25991433-Compound-A3 (inhibitor); 7-azaindole derivative 1 (inhibitor); 7-azaindole derivative 5 (inhibitor); PMID25991433-Compound-P6 (inhibitor); PMID25991433-Compound-J3 (inhibitor); PMID25991433-Compound-P1 (inhibitor); PMID25991433-Compound-O3 (inhibitor); PMID25991433-Compound-J2 (inhibitor); 7-azaindole derivative 3 (inhibitor); 7-azaindole derivative 2 (inhibitor); PMID25991433-Compound-P5 (inhibitor); PMID25991433-Compound-P4 (inhibitor); PMID25991433-Compound-J5 (inhibitor); PMID25991433-Compound-F2 (inhibitor); PMID25991433-Compound-A1 (inhibitor)
Preclinical: COR-D
Investigative: 2,6-Dihydroanthra/1,9-Cd/Pyrazol-6-One (inhibitor)
